microRNA set: GO0045132 meiotic chromosome segregation
Species: Mus musculus
Database: miEAA, miRWalk GO mature

microRNAs (2):
- mmu-miR-124-3p
- mmu-miR-9-5p
